# PMC3235041__F1

Organism: Homo sapiens
Source: Harmonizome dataset PFOCR Pathway Figure Associations 2024
Set type: pathway
Association: protein-pathway associations extracted from figures in published literature
Measurement: association by literature curation

SULT1A1, CYP2C19 and disease-free survival in early breast cancer patients receiving tamoxifen (Pathway Figure Optical Character Recognition, )

Genes (7):
- SULT1A1 (sulfotransferase family 1A member 1)
- CYP3A4 (cytochrome P450 family 3 subfamily A member 4)
- CYP2D6 (cytochrome P450 family 2 subfamily D member 6 (gene/pseudogene))
- CYP2B6 (cytochrome P450 family 2 subfamily B member 6)
- CYP1A2 (cytochrome P450 family 1 subfamily A member 2)
- CYP2C9 (cytochrome P450 family 2 subfamily C member 9)
- CYP2C19 (cytochrome P450 family 2 subfamily C member 19)

Study: PMC3235041
Link: https://pfocr.wikipathways.org/figures/PMC3235041__F1.html
